Organism: Homo sapiens
Source: Enrichr library DisGeNET
Set type: genes associated with a disease
Resource: https://www.disgenet.org

Genes (19):
APCS, DEFB4A, DEFB4B, ELK3, ELK4, IDO1, IL17D, IL1A, IL1B, IL22, LRRCC1, LTF, NR4A3, PLB1, PSAP, PTPRH, S100B, SCLT1, SH2D1A

Gene set: Candidiasis of vagina
